Gene list: juglone CTD 00000198
Species: Homo sapiens
Database: Enrichr library DSigDB
Set type: genes related to a drug: targets, kinase assay hits, perturbation signatures and literature links
Resource: http://tanlab.ucdenver.edu/DSigDB/DSigDBv1.0/

Genes (28):
- AHR (aryl hydrocarbon receptor)
- ALDH1A1 (aldehyde dehydrogenase 1 family member A1)
- ALOX15 (arachidonate 15-lipoxygenase)
- ALOX15B (arachidonate 15-lipoxygenase type B)
- BLM (BLM RecQ like helicase)
- CASP1 (caspase 1)
- CASP8 (caspase 8)
- CBFB (core-binding factor subunit beta)
- DAB2 (DAB adaptor protein 2)
- E2F4 (E2F transcription factor 4)
- EGR1 (early growth response 1)
- HPGD (15-hydroxyprostaglandin dehydrogenase)
- HSD17B10 (hydroxysteroid 17-beta dehydrogenase 10)
- KAT2A (lysine acetyltransferase 2A)
- KDM4E (lysine demethylase 4E)
- MAP1LC3B (microtubule associated protein 1 light chain 3 beta)
- MAPT (microtubule associated protein tau)
- POLK (DNA polymerase kappa)
- POLL (DNA polymerase lambda)
- RECQL (RecQ like helicase)
- RNASEH1 (ribonuclease H1)
- RUNX1 (RUNX family transcription factor 1)
- THRB (thyroid hormone receptor beta)
- TXNRD1 (thioredoxin reductase 1)
- TXNRD2 (thioredoxin reductase 2)
- USP1 (ubiquitin specific peptidase 1)
- USP2 (ubiquitin specific peptidase 2)
- VDR (vitamin D receptor)
